# MP_ABNORMAL_AUTOPOD_MORPHOLOGY

Organism: Mus musculus
Source: MSigDB 2026.2.Mm, Mammalian Phenotype Ontology

any structural anomaly of the distal elements of the limb of vertebrates including the pedal or prehensile appendages (e.g. hand, foot, paw, phalanges and/or digits)

Members (397):
Acan Acd Acvr1 Adamts17 Adamts20 Adamts5 Adamtsl2 Aff3 Afm Agrn Ajuba Alg2 Alkbh1 Alx4 Ank Ano2 Apaf1 Apobec1 Arhgap29 Arl16 Arsb Asap1 Asph Atl1 Atp1a1
Atp7a Axin2 B3glct B9d1 B9d2 Baiap2 Bclaf1 Bhlha9 Bmp4 Bmp7 Bmpr1b C1qc C2cd3 Cant1 Cast Cbfb Cbs Cc2d2a Ccdc198 Cckbr Ccn3 Ccp110 Cct5 Cd27 Cdk20
Cdo1 Cep135 Chst11 Chsy1 Chuk Cibar1 Cilk1 Cimap1b Clec16a Clp1 Cog5 Col1a1 Col2a1 Col4a2 Col7a1 Colgalt1 Cpap Cplane1 Cplane2 Crabp2 Crebbp Crim1 Cs Csf1 Cst6
Ctnnb1 Ctsk Cxxc5 Cyp26b1 Cyp51 Dad1 Dennd10 Dhcr7 Dkk1 Dlx5 Dlx6 Dnah11 Dnai3 Dnajc13 Dnajc24 Dnase1l2 Dock7 Dph1 Dusp18 Dync2h1 Dync2i1 Dync2i2 Dzip1l Eda Edar
Efnb1 Egfr Eif3c Eif3d Elp1 En1 Enpp1 Errfi1 Esrp1 Etv5 Evx2 Fam91a1 Fanci Fbn1 Fbn2 Fbxw25 Fbxw4 Fgf20 Fgf8 Fgfr1 Fgfr2 Fgr Fign Fkbp8 Flnb
Flt3 Flvcr1 Fmn1 Foxc1 Fras1 Frem1 Frem2 Frmpd1 Fscn1 Fstl1 Furin Fuz Galk2 Gas1 Gdap1 Gdf5 Gdf6 Gja1 Gkn2 Glce Gli2 Gli3 Gm5544 Gna11 Gnaq
Gpc3 Grem1 Grhl2 Grip1 Haao Hcfc1 Hhat Hivep3 Hmga2 Hotair Hottip Hoxa11 Hoxa13 Hoxc8 Hoxd11 Hoxd12 Hoxd13 Hpf1 Hs2st1 Hs6st1 Hsf2bp Hunk Ids Idua Ift122
Ift140 Ift172 Ift25 Ift56 Ift57 Ift80 Ift88 Igf2 Igf2r Ihh Il2rb Inpp5e Intu Irf6 Isyna1 Itgb6 Jag2 Kcnj2 Kcnn4 Kif7 Kl Krt10 Krt2 Krt26 Krt5
Krt76 Krt9 Kynu L3mbtl3 Lama5 Lamc2 Lbr Lgi4 Lmbr1 Lmna Lrig3 Lrp4 Lrp5 Lrp6 Map3k20 Marveld3 Mbd4 Mdga2 Mdm2 Mdm4 Mecom Megf8 Mettl18 Mir92-1 Mks1
Mmachc Mogs Morc2a Mosmo Mtmr2 Myo10 Myoz1 Mysm1 Myt1l Nabp2 Ncoa6 Ndufs7 Nf1 Ngfr Nipbl Nos3 Npr2 Npr3 Nsdhl Nt5dc2 Ntrk1 Nubp1 Nubp2 Nuggc Nup37
Nxn Odaph Pabir2 Pank2 Pax1 Pax9 Pbx4 Pcdh18 Pcgf3 Pcnt Pcsk5 Pdgfra Pdgfrb Pdzk1 Pglyrp4 Phgdh Pias2 Pibf1 Pitx1 Plagl1 Plcg2 Porcn Prdm1 Prg4 Prickle1
Prkar1a Prss48 Psen2 Psmb11 Psph Pstpip2 Ptch1 Ptchd4 Ptk7 Ptov1 Ptpn6 Qsox1 Rab23 Rab34 Rabl2 Rad50 Rai1 Rara Rbm45 Rdh10 Reck Recql4 Rfng Rgl1 Rhbdf2
Ripk4 Ror2 Rpgrip1l Rph3a Rpl10a Rpl24 Rpl27a Rpl38 Rps12 Rps19 Rps20 Rspo2 Runx2 Rxra Sall1 Sall4 Sc5d Scel Sclt1 Scube3 Sdccag8 Sfn Sfrp2 Sgip1 Shank3
Shh Ski Slc10a7 Slc36a2 Slurp1 Smad3 Smg9 Smoc1 Snx3 Sox11 Sox8 Sp3 Sp6 Sp8 Spry4 Sufu Sult2a8 Syk Tbc1d32 Tbc1d5 Tbx15 Tbx2 Tbx3 Tbx4 Tbx5
Tcf7 Tcf7l1 Tcirg1 Tcof1 Tctn1 Tctn2 Tctn3 Tent5a Tfap2a Tfap2b Tmem107 Tmem132a Tmem216 Tmem231 Tmpo Tnf Togaram1 Traf3ip1 Traf6 Trip13 Trp53 Trp63 Ttbk2 Ttc21b Tulp3
Twist1 Txndc15 Tyro3 Usp12 Vangl1 Vcan Vps25 Wdpcp Wdr11 Wdr19 Wdr35 Wls Wnt5a Wnt7a Xrcc5 Zbtb16 Zc2hc1b Zc3h8 Zeb1 Zfp366 Zfp474 Zic2

Exact source: MP:0000572
